Gene list: Pediatric Obesity
Species: Homo sapiens
Database: Enrichr library DisGeNET
Set type: genes associated with a disease
Resource: https://www.disgenet.org

Genes (70):
PPARA, OLFM4, NEDD4L, CNR2, PPARG, MC4R, ADRB3, PDE8B, HIF3A, MMP9, OPRM1, UCP2, NMU, MYCBP, ADIPOQ, ACAD8, GH1, ADA, CETP, GHRL, APOE, AMD1, CALR, MKKS, NPY2R,
MCHR2, PNPLA3, SORT1, ALMS1, ENPP1, GC, CALCR, GCKR, MSRA, PYY, LMX1B, MC3R, CAT, UCP3, TMEM18, BBS4, FABP4, APOA5, APOA1, PON1, GAD2, BDNF, BRCA1, AMY1C, LEP,
NOS3, GNB3, AMY1A, PCK1, NR0B2, PCSK1, POMC, SLC6A8, BBS2, GHR, IGF2, ADCY3, VEGFA, INS, FTO, IGF1, GPT, GIPR, AMY1B, NMS
